MAPK8 (mitogen-activated protein kinase 8)
Homo sapiens, KEA3, PIPs library

Content: binding partners predicted by PIPs

Interacting proteins (33):
PTEN, MAPK3, HSF1, ZAP70, MAPK1, FOSL1, RPS6KA3, RAF1, DUSP16, FOS, DUSP10, RPS6KA2, MAP2K2, TGFBR1, SMAD3, STAT1, DUSP4, MAPK9, STAT5A, JUN, DUSP6, MKNK1, FOSL2, NR4A2, SMAD2,
DUSP2, STAT5B, DUSP1, SMAD1, BATF, EFNA1, CREBBP, ACVR1B
